GO term: secondary active transmembrane transporter activity
Species: Pseudomonas aeruginosa PAO1
Database: Gene Ontology annotations
Description: Enables the transfer of a solute from one side of a membrane to the other, up its concentration gradient. The transporter binds the solute and undergoes a series of conformational changes. Transport works equally well in either direction and is driven by a chemiosmotic source of energy, not direct ATP coupling. Secondary active transporters include symporters and antiporters.
Identifier: GO:0015291
Synonyms: coupled carrier; electrochemical potential-driven transporter activity; porter activity; porters; secondary carrier-type facilitators
Parent terms: is a active transmembrane transporter activity
Child terms with annotated genes: phosphate transmembrane transporter activity (8); secondary active sulfate transmembrane transporter activity (2); arsenite secondary active transmembrane transporter activity (1); proton motive force dependent protein transmembrane transporter activity (2); symporter activity (26); antiporter activity (34); secondary active monocarboxylate transmembrane transporter activity (1); antimonite secondary active transmembrane transporter activity (1)
Aspect: molecular function
Evidence codes: IBA biological aspect of ancestor; IEA electronic annotation

Genes annotated directly (3):
- gabP (gamma-aminobutyrate permease): enables, IBA
- narK2 (nitrite extrusion protein 2): enables, IEA
- PA2079 (amino acid permease): enables, IBA

Further genes annotated to more specific terms (70):
arcD arsB dctA fruA glpT gltP gltS kefB kup lldP mexA mexB mucK nhaB nhaP PA0119 PA0216 PA0450 PA0786 PA0809 PA0846 PA1054 PA1055 PA1056 PA1057
PA1058 PA1059 PA1194 PA1361 PA1540 PA1541 PA1682 PA1819 PA1882 PA2042 PA2068 PA2135 PA2252 PA2533 PA2563 PA3265 PA3573 PA3641 PA3660 PA3739 PA3963 PA4136 PA4292 PA4334 PA4606
PA4821 PA4822 PA4990 PA5021 PA5207 PA5291 PA5294 PA5473 PA5518 PA5529 PA5530 pcaT pstA pstB putP tatB tatC trkH uraA wzx
